# Cardiac cell, Heart

Organism: Mus musculus
Source: CellMarker 2.0
Tissue: Heart
Condition: normal

Marker genes (2):
- Gata5 (GATA binding protein 5): experiment (PMID 33414188)
- Ttn (titin): experiment (PMID 33414188)

Papers: Characterization of a common progenitor pool of the epicardium and myocardium. Science (New York, N.Y.) 2021 (PMID 33414188)
